microRNA set: SVIL
Species: Homo sapiens
Database: miEAA, TransmiR Transcription factors precursor

microRNAs (2):
- hsa-mir-12136
- hsa-mir-4485
